Diabetic Nephropathies
Homo sapiens, Harmonizome dataset CTD Gene-Disease Associations

Link: http://ctdbase.org/detail.go?type=disease&acc=MESH:D003928
Set type: disease
Association: gene-disease associations by manual literature curation
Measurement: association by literature curation

Genes (625):
AGT, DGKH, ALB, NFE2L2, COL4A1, AOC3, MIR145, PRKCE, TINAG, VDAC1, VDAC2, TXNIP, NOS3, GAS6, MDK, AXL, ACE, CNDP1, CNDP2, KDR, KLK1, INS, TNFAIP1, ACE2, TGFB1,
TGFBI, CCL2, RELA, SERPINE1, VEGFA, TGFBR2, ADIPOQ, ELMO1, NOS2, BCL2, TNF, IL6, CASP3, IL1B, ICAM1, PTGS2, BAX, CYBA, CAT, MAPK1, SOD1, MAPK3, ACTA2, MMP2, HMOX1,
EDN1, VCAM1, NFKBIA, IFNG, BCL2L1, COL3A1, AKT1, FN1, FOS, MMP9, PPARG, SOD2, NFKB1, CASP9, IGF1, NPPB, CYCS, TIMP1, FASLG, NCF1, GSR, MAPK8, CCN2, BAD, IRS1,
NPPA, REN, CASP8, FAS, AGTR1, MPO, CYP2E1, COL1A1, PPARA, CD36, SPP1, MYC, INSR, PPARGC1A, SIRT1, CXCL8, DDIT3, PDGFB, TP53, GSK3B, LEP, MAPK9, JUN, NQO1, CYBB,
PARP1, NFKBIB, CYP1A1, HSPA5, SLC2A4, ABCC2, CCND1, CDKN1A, IL10, SMAD3, MAPK14, NOX4, CEBPA, GPX1, CCL5, HSPB1, CYP3A4, PCK1, BID, EDNRA, NCF2, EGR1, STAT3, IL2, MYH7,
AGTR2, BBC3, COL1A2, SREBF1, PRKCD, XIAP, CYP1A2, AGER, NOS1, CDH1, APP, PCNA, PECAM1, PRKCA, CCNE1, HIF1A, ABCB1, IL12A, HMGCR, SP1, GADD45A, SERPINH1, CDK2, GPT, G6PD,
CDKN1B, CAV1, APOE, NR3C1, CD44, STAT1, TIMP2, RUNX2, CEBPB, EPO, THBS1, CREB1, RAC1, GFAP, CHUK, OLR1, FOXO1, NRF1, GCLC, CCND3, NAMPT, MTOR, SRC, CASP7, BIRC5,
IKBKB, CYP2C8, IL18, PLAT, SPARC, TLR4, CPT1A, GJA1, CCNB1, XDH, PIK3R1, FGF2, IGF1R, UCP2, MAP3K5, CASP6, LIPE, ACHE, TNFSF10, LPL, CTNNB1, CXCL1, YWHAE, ID1, TXN,
LHB, AHR, ADRB2, G0S2, LDLR, SLC15A1, CCNA2, GSTA2, EIF4EBP1, MMP1, MMP13, IL12B, ALAD, SOD3, ID2, NPHS1, VIM, TJP1, RB1, CYP2C9, CPT1B, FABP4, RPA3, TNFRSF10B, ATP2A2,
CXCL12, CP, S100B, PLAU, CDK4, TH, FASN, HSPA1A, CKS1B, KNG1, TEK, TERT, APOB, RAF1, UCP3, SLC22A5, UNG, KEAP1, BIRC2, CYP11B2, CFLAR, PTGS1, MYBL2, SMAD2, HDAC1,
CYP3A5, TXNRD1, CRP, FSHB, TGFB2, MAP2K1, ESR1, SLC2A1, MKI67, MYH6, NDRG1, ABCB11, CSF2, SGK1, H2AX, IL5, EGFR, F3, IL4, ST3GAL1, CCND2, UGT1A1, BGLAP, EIF5, IGFBP1,
HGF, GSTM3, CLU, PDX1, OAT, TFRC, FOXO3, CDK1, MCL1, TFAM, G6PC1, CREBBP, BDKRB2, MMP7, PPARD, SELP, STAR, ADRB3, HSP90AA1, PDGFRB, CASP2, IGFBP4, PTHLH, IL1A, HSPA9,
CALR, CD86, CXCL2, ANGPT2, LDHB, GLUL, F2, TGFBR1, PRKCB, PKM, CXCL10, VASN, APAF1, ERN1, ALOX5, MT1A, PRKAA1, ADRB1, DCN, HSPD1, JAK2, PTGES, ATP5F1B, TBXA2R, ROCK1,
SCD, ACACA, BIRC3, FOXA2, BCL2L11, IER3, TNFRSF1A, GCLM, EPHX1, ITGA2B, PPP1R15A, UGT1A10, HNF4A, ATF3, GAD1, ELOVL6, PNPLA2, HSP90B1, CYP2B6, HSPA4, KLHL24, APOA1, GSTM1, SNCA, LGALS1,
SLC15A2, CXCR4, FGF21, EGLN3, GGT1, ENO1, E2F1, ERBB2, HSPE1, SDHA, CTSB, HMGCS1, HRAS, PTX3, F2R, HSD3B1, HMGB1, MMP14, ATF4, CYP1B1, AQP1, FLT1, MCM7, NFE2L1, ATM,
C3, PMAIP1, SFPQ, ALDH1A1, ODC1, BMP7, COL18A1, LTA, ENG, SLC2A2, MMP3, CYP7A1, AIFM1, ELK1, UQCRC1, CTF1, THBS2, PRKAR2B, DES, FBP1, SMAD7, CDK6, RPS6, AR, PCK2,
ERO1A, PLA2G2A, UCP1, SPHK1, APLN, GSTA4, AKT2, MME, C1S, PLA2G4A, CD40, RGS2, TNFSF11, CD68, SLC22A7, EIF4G1, GSTP1, TIMP3, TRAF6, BGN, ITGB1, CCL3, NR1I2, IGFBP3, SERPINB5,
EPOR, RARA, PTK2, ARNT, ID3, TMSB4X, PKLR, WAS, TGFA, CSF1, CYP2D6, GUSB, TLR2, PDK1, PSAT1, GLO1, GH1, GRB10, CAPG, ITGB3, ACO2, IGF2, IRAK1, PEMT, SLC11A2,
PGF, GPX3, INSIG1, BRCA1, BAK1, ABCC3, CD80, ALPL, SOCS3, POSTN, ADORA2A, BECN1, SELE, GSN, LIF, DUSP10, ATF2, CDC6, SLC22A4, MGP, XBP1, MXD1, MAP2K3, SERPINE2, B2M,
PLAUR, HSPA1L, PML, LCN2, EIF5A, GPD2, PLOD2, LYN, SLC22A1, MRPL12, ZFP36, CCL11, GOT1, SPTAN1, ACTB, TYR, ADIPOR2, DDAH2, MDM2, SLC2A3, SEMA3F, TAGLN, DDIT4, CASP4, ANGPTL2,
NDRG4, VCAN, WNT5A, ITGAV, AQP3, CASP12, CTSD, FKBP1B, BMP2, BMP4, FOSL1, RPS6KB1, POU5F1, CACNA1D, TNFRSF11A, ACOT7, ITGA5, POR, ALDH2, SLC3A2, PDK4, DAXX, RPS6KA2, GATA4, PON2,
CFD, CYP17A1, JUND, RGS4, SLC12A2, ABCC4, ADCY7, XRCC6, HPCAL1, LITAF, VWF, HBEGF, MAPK11, PRL, HSD11B1, STIP1, HNRNPDL, ST13, NME1, SLC19A1, TNFAIP3, RAD50, EMP1, FADS1, HERPUD1,
MAP3K1, MEF2A, RAD51, ABCA1, ADAMTS1, DLG1, HSD17B12, IFI27, RIPK1, GPX2, CDC20, CAPN2, CBS, ADM, APEX1, MIR146A, DUSP5, EP300, GPNMB, GNB4, STAT5B, DAP, PC, FTH1, KCNJ8,
CALM1, NFIL3, BDNF, ASNS, LXN, SLC25A10, KLF10, GRN, EEF1A1, ESR2, CAMK2A, CDC42, DNMT1, HPSE, CNN1, RANBP2, NME6, WSB1, JUNB, PDCD4, ABCC1, HDAC2, AXIN2, ANG, ERCC5,
DNAJB4, UGT1A9, MGST1, PON1, TOP2A, PLD1, VCP, BCL2L2, PIK3CA, EDNRB, IL1RN, CHEK2, RYR2, ALPI, LYZ, FADD, AMHR2, ME1, SERPINB2, PHB1, VLDLR, CTSH, ANKRD1, ESRRA, VDR
